PCGF2 27294783 Chip-Seq NPCs Mouse
Mus musculus, Enrichr library ChEA 2022

Study: PMID:27294783
Set type: target genes near binding peaks of a transcription factor in ChIP experiments
Resource: https://maayanlab.cloud/chea3/

Genes (346):
Inpp1, Pde6d, Gpc1, Twist2, Phlpp1, Cul3, Mlph, Pdcd1, Pms1, Ndufs1, Nmur1, Eef1b2, Kif1a, Mdm4, Nck2, Ppip5k2, Mreg, Ctla4, Plcd4, Inhbb, Arl4c, R3hdm1, Plcl1, Ramp1, St8sia4,
Gls, Wnt6, Pgap1, Raph1, Wdfy1, Atg16l1, Satb2, B3gnt7, Scg2, Nckap5, Tgfbrap1, Per2, Slc40a1, Cflar, Nav1, Fzd7, Chpf, Bcl2, Cd55, Steap3, Igfbp2, Mogat1, Fn1, Clk1, Hsfy2,
Arpc2, Sgpp2, Ubxn4, Rufy4, Ppp1r15b, Fev, Icos, Creb1, Wdr75, Tmem198, Dgkd, Sp140, Trpm8, Actr3, Ccl20, Tmem177, Unc80, Tmem169, Cps1, Ppil3, Gigyf2, Stk25, Stradb, Usp37, Pax3,
Ecel1, Sf3b1, Stat1, Srgap2, Insig2, Hspd1, Gmppa, Coq10b, Cxcr1, Sumo1, Pik3c2b, Ipo9, Dnpep, Serpinb2, Hes6, Serpinb8, Fhl2, Ikbke, Lhx9, Pard3b, Mpp4, Ankar, Tns1, Trip12, Zdbf2,
Cops7b, Asb18, Nek7, Asb1, Acmsd, Sh3bp4, Nppc, Kif21b, Fbxo36, Des, Dock10, Ccnyl1, Fmod, Mcm6, Ddx18, Clasp1, Boll, Ptpn4, Cyp27a1, Slc35f5, Fam72a, Smarcal1, Zcchc2, Mgat5, Kctd18,
Cdk5r2, Rab3gap1, Cxcr4, Asnsd1, Tmem9, Lrrfip1, Pou3f3, Stk36, Ccdc150, Slc67a2, Efhd1, Optc, Stk17b, Spats2l, Tm4sf20, Mars2, Ube2f, Nbeal1, Erbb4, Sphkap, Myl1, Ndufb3, Avpr1b, Tmem185b, Mapkapk2,
Prkag3, Tpp2, Syt2, Speg, Cab39, Rpe, Ino80d, Rab17, Usp40, Dner, Plekhm3, Gpbar1, Serpinb12, Hdlbp, Tsn, Pid1, Fcamr, Stk16, Ccnt2, Hspe1, Fam174a, Hibch, Ugt1a9, Rpl37a, Lancl1,
Ptprc, Slc9a2, Osgepl1, Xrcc5, Adam23, Nif3l1, Thap4, Sp100, Sox13, Irs1, Dsel, Ihh, Cdh19, Ngef, Nucks1, Fastkd2, Eif2d, Bmpr2, Zranb3, Klhdc8a, Vwc2l, Lypd1, Gpr45, Spag16, Serpine2,
Lct, Ptprn, Cdk15, Bivm, Ikzf2, Uxs1, Vil1, Slc16a14, Bzw1, Cdh20, Cops8, Mfsd6, Myo1b, Gpr55, Cd28, Ano7, Slc9a4, Dytn, Kif14, Pikfyve, Abca12, Cryga, En1, Aox1, Snrpe,
Tmem182, Kcne4, Lrrn2, Col4a4, Serpinb13, C1ql2, Ccdc93, Ppp1r12b, Tnfrsf11a, Nab1, Tmcc2, Nhej1, Abi2, Pecr, Nfasc, Farp2, Atic, Pask, Idh1, Csrp1, Cdh7, Als2, Ugt1a10, Gpr37l1, Marco,
Il19, Mdh1b, Fzd5, Htr2b, Agxt, Slc19a3, Col5a2, Nr5a2, Fam117b, Cxcr2, Rnf152, Plekha6, Rhbdd1, Ica1l, Col3a1, Sned1, Il10, Gin1, Otos, Tmem163, Ankrd44, Mrpl44, Wdr12, Pam, Casp8,
Gtf3c3, Cyp20a1, Slc39a10, Bard1, Tmbim1, Spp2, Rbm44, Dpp10, Atp6v1g3, Gal3st2, Lgr6, Ndufa10, Inpp5d, Igfbp5, Thsd7b, Crygb, Itm2c, Tmeff2, Fam124b, Gli2, Serpinb5, Atp2b4, Serpinb7, Dis3l2, Tnp1,
Pth2r, Tnnt2, Ralb, Stat4, Pign, Gulp1, Acadl, Slc4a3, Ptma, Carf, Ap1s3, Spata3, Armc9, Col4a3, Rftn2, Agfg1, Gbx2, Hecw2, Nrp2, Prelp, Kcnj13, Serpinb11, Wnt10a, Hdac4, Slco4c1,
Gpr39, Resp18, Ercc5, Agap1, Nop58, Ttll4, Ube2t, Trak2, Gpr35, Epha4, Scly, Mstn, Atg4b, Ormdl1, Stk11ip, Mrps9, Bok, Serpinb10, Farsb, Klf7, Mff
